Organism: Homo sapiens
Source: Enrichr library DSigDB
Set type: genes related to a drug: targets, kinase assay hits, perturbation signatures and literature links
Resource: http://tanlab.ucdenver.edu/DSigDB/DSigDBv1.0/

Genes (14):
AHR DRD1 DRD2 DRD3 ESR1 HTR1A HTR1B HTR1D HTR2A HTR2B HTR2C NPY1R NPY2R PRL

Set: 37686-84-3 CTD 00000277
